Organism: Mus musculus
Source: Alliance of Genome Resources curated wild-type expression
Aspect: anatomical structure
Further genes annotated only to more specific terms: 1720

Genes expressed here (45):
- 1110006E14Rik: (TS27, RT-PCR) PMID:23832304
- Arf4 (ARF GTPase 4): (TS23, RNA in situ) PMID:21267068
- Arl8b (ADP-ribosylation factor-like 8B): (TS23, RNA in situ) PMID:21267068
- Cdh2 (cadherin 2): (TS23, RNA in situ) PMID:21267068
- Cnmd (chondromodulin): (TS23, RNA in situ) PMID:21267068
- Col9a3 (collagen, type IX, alpha 3): (TS23, RNA in situ) PMID:21267068
- Crabp2 (cellular retinoic acid binding protein II): (TS23, RNA in situ) PMID:21267068
- Dio3 (deiodinase, iodothyronine type III): (TS20, RT-PCR) PMID:39382697
- Dlk1 (delta like non-canonical Notch ligand 1): (TS20, RT-PCR) PMID:39382697
- Epb41l1 (erythrocyte membrane protein band 4.1 like 1): (TS23, RNA in situ) PMID:21267068
- Fbln5 (fibulin 5): (TS23, RNA in situ) PMID:21267068
- Fgd1 (FYVE, RhoGEF and PH domain containing 1): (TS23, RNA in situ) PMID:21267068
- Foxl2 (forkhead box L2): (TS22, RT-PCR) PMID:26134413; (TS22, western) PMID:26134413
- Foxp2 (forkhead box P2): (TS23, RNA in situ) PMID:21267068
- Gdf5 (growth differentiation factor 5): (TS23, RNA in situ) PMID:21267068
- Glipr2 (GLI pathogenesis-related 2): (TS23, RNA in situ) PMID:21267068
- Itgb6 (integrin beta 6): (TS23, RNA in situ) PMID:21267068
- Kdelr2 (KDEL (Lys-Asp-Glu-Leu) endoplasmic reticulum protein retention receptor 2): (TS23, RNA in situ) PMID:21267068
- Meg3 (maternally expressed 3): (TS20, RT-PCR) PMID:39382697
- Mir127 (microRNA 127): (TS20, RT-PCR) PMID:39382697
- Mirg (miRNA containing gene): (TS20, RT-PCR) PMID:39382697
- Msrb3 (methionine sulfoxide reductase B3): (TS23, RNA in situ) PMID:21267068
- Mybph (myosin binding protein H): (TS23, RNA in situ) PMID:21267068
- Mylpf (myosin light chain, phosphorylatable, fast skeletal muscle): (TS23, RNA in situ) PMID:21267068
- Myom1 (myomesin 1): (TS20, RT-PCR) PMID:18177667; (TS27, RT-PCR) PMID:18177667; 1 more
- Myom2 (myomesin 2): (TS27, RT-PCR) PMID:18177667; (TS22, RT-PCR) PMID:18177667; 1 more
- Myom3 (myomesin family, member 3): (TS22, RT-PCR) PMID:18177667; (TS27, RT-PCR) PMID:18177667; 2 more
- Nrxn1 (neurexin I): (TS23, RNA in situ) PMID:21267068
- Nxpe2 (neurexophilin and PC-esterase domain family, member 2): (TS23, RNA in situ) PMID:21267068
- Osr1 (odd-skipped related transcription factor 1): (TS20, RNA in situ) PMID:10473132
- Paqr4 (progestin and adipoQ receptor family member IV): (TS23, RNA in situ) PMID:21267068
- Pcolce2 (procollagen C-endopeptidase enhancer 2): (TS23, RNA in situ) PMID:21267068
- Pdlim4 (PDZ and LIM domain 4): (TS23, RNA in situ) PMID:21267068
- Pitx1 (paired-like homeodomain transcription factor 1): (TS23, RNA in situ) PMID:21267068
- Rab27b (RAB27B, member RAS oncogene family): (TS23, RNA in situ) PMID:21267068
- Rian (RNA imprinted and accumulated in nucleus): (TS20, RT-PCR) PMID:39382697
- Rrm2 (ribonucleotide reductase M2): (TS23, RNA in situ) PMID:21267068
- Rtl1 (retrotransposon Gaglike 1): (TS20, RT-PCR) PMID:39382697
- Sema3a (sema domain, immunoglobulin domain (Ig), short basic domain, secreted, (semaphorin) 3A): (TS21, RNA in situ) PMID:8817451
- Sema5a (sema domain, seven thrombospondin repeats (type 1 and type 1-like), transmembrane domain (TM) and short cytoplasmic domain, (semaphorin) 5A): (TS21, RNA in situ) PMID:8817451
- Sh3glb2 (SH3-domain GRB2-like endophilin B2): (TS23, RNA in situ) PMID:21267068
- Spire2 (spire type actin nucleation factor 2): (TS23, RNA in situ) PMID:21267068
- Srpx2 (sushi-repeat-containing protein, X-linked 2): (TS23, RNA in situ) PMID:21267068
- Tcp11l2 (t-complex 11 (mouse) like 2): (TS23, RNA in situ) PMID:21267068
- Vill (villin-like): (TS23, RNA in situ) PMID:21267068

Structure: leg
Identifier: EMAPA:17489
Parent terms: part of hindlimb
Child terms with annotated genes: knee (113); lower leg (914); upper leg (1402); leg muscle (646); leg bone (3); leg connective tissue (5); leg skin (2)
